# Kuhnt-Junius degeneration

Organism: Homo sapiens
Source: DISEASES (Jensen lab), experiments channel; confidence from 1 to 5

A form of RETINAL DEGENERATION in which abnormal CHOROIDAL NEOVASCULARIZATION occurs under the RETINA and MACULA LUTEA, causing bleeding and leaking of fluid. This leads to bulging and or lifting of the macula and the distortion or destruction of central vision.

Genes annotated directly: confidence 1, TIGA (98):
- FGD6 (FYVE, RhoGEF and PH domain containing 6)
- KMT2E (lysine methyltransferase 2E (inactive))
- PLA2G6 (phospholipase A2 group VI)
- BCAR1 (BCAR1 scaffold protein, Cas family member)
- BRAP (BRCA1 associated protein)
- DNAJC14 (DnaJ heat shock protein family (Hsp40) member C14)
- COL15A1 (collagen type XV alpha 1 chain)
- LRIT3 (leucine rich repeat, Ig-like and transmembrane domains 3)
- COL4A4 (collagen type IV alpha 4 chain)
- PILRB (paired immunoglobin like type 2 receptor beta)
- PCIF1 (phosphorylated CTD interacting factor 1)
- SPDYE3 (speedy/RINGO cell cycle regulator family member E3)
- VMA12 (vacuolar ATPase assembly factor VMA12)
- SPACDR (sperm acrosome developmental regulator)
- TNFAIP1 (TNF alpha induced protein 1)
- WDR18 (WD repeat domain 18)
- SARNP (SAP domain containing ribonucleoprotein)
- CTSA (cathepsin A)
- HSPH1 (heat shock protein family H (Hsp110) member 1)
- ARID3A (AT-rich interaction domain 3A)
- SLC16A8 (solute carrier family 16 member 8)
- CFHR4 (complement factor H related 4)
- IFT20 (intraflagellar transport 20)
- TMEM97 (transmembrane protein 97)
- PBX2 (PBX homeobox 2)
- VEZT (vezatin, adherens junctions transmembrane protein)
- NIPSNAP3B (nipsnap homolog 3B)
- COL8A1 (collagen type VIII alpha 1 chain)
- PRTFDC1 (phosphoribosyl transferase domain containing 1)
- ARHGAP45 (Rho GTPase activating protein 45)
- POLDIP2 (DNA polymerase delta interacting protein 2)
- INHBA (inhibin subunit beta A)
- TGFBR1 (transforming growth factor beta receptor 1)
- RDH5 (retinol dehydrogenase 5)
- CFHR2 (complement factor H related 2)
- GRIN3B (glutamate ionotropic receptor NMDA type subunit 3B)
- ATXN2 (ataxin 2)
- CMSS1 (cms1 ribosomal small subunit homolog)
- CIMIP1 (ciliary microtubule inner protein 1)
- BLOC1S1 (biogenesis of lysosomal organelles complex 1 subunit 1)
- ZNF335 (zinc finger protein 335)
- TMT1B (thiol methyltransferase 1B)
- PICK1 (protein interacting with PRKCA 1)
- MEPCE (methylphosphate capping enzyme)
- GDF11 (growth differentiation factor 11)
- SRPK2 (SRSF protein kinase 2)
- BAIAP2L2 (BAR/IMD domain containing adaptor protein 2 like 2)
- VTN (vitronectin)
- NR2C1 (nuclear receptor subfamily 2 group C member 1)
- MMP9 (matrix metallopeptidase 9)
- TMEM259 (transmembrane protein 259)
- COL4A3 (collagen type IV alpha 3 chain)
- ZFP1 (ZFP1 zinc finger protein)
- MFF (mitochondrial fission factor)
- CD63 (CD63 molecule)
- RAD51B (RAD51 paralog B)
- SEBOX (SEBOX homeobox)
- ACAD10 (acyl-CoA dehydrogenase family member 10)
- EMP2 (epithelial membrane protein 2)
- LDHD (lactate dehydrogenase D)
- SEC61B (SEC61 translocon subunit beta)
- ALG2 (ALG2 alpha-1,3/1,6-mannosyltransferase)
- KDM4C (lysine demethylase 4C)
- SPEF2 (sperm flagellar and cilia associated 2)
- CTRB1 (chymotrypsinogen B1)
- PLTP (phospholipid transfer protein)
- CFDP1 (chromatin remodeling protein CFDP1)
- PILRA (paired immunoglobin like type 2 receptor alpha)
- SOX10 (SRY-box transcription factor 10)
- NPLOC4 (NPL4 homolog, ubiquitin recognition factor)
- ORMDL2 (ORMDL sphingolipid biosynthesis regulator 2)
- SLC46A1 (solute carrier family 46 member 1)
- ABCA1 (ATP binding cassette subfamily A member 1)
- PPP1R35 (protein phosphatase 1 regulatory subunit 35)
- SPATA25 (spermatogenesis associated 25)
- OR10P1 (olfactory receptor family 10 subfamily P member 1)
- ITGA7 (integrin subunit alpha 7)
- CNN2 (calponin 2)
- CTRB2 (chymotrypsinogen B2)
- NEURL2 (neuralized E3 ubiquitin protein ligase 2)
- ALDH2 (aldehyde dehydrogenase 2 family member)
- ATF7IP2 (activating transcription factor 7 interacting protein 2)
- SARM1 (sterile alpha and TIR motif containing 1)
- GPX4 (glutathione peroxidase 4)
- POLR2F (RNA polymerase II, I and III subunit F)
- ABCA7 (ATP binding cassette subfamily A member 7)
- ZNRF1 (zinc and ring finger 1)
- TRPM3 (transient receptor potential cation channel subfamily M member 3)
- NCOA5 (nuclear receptor coactivator 5)
- NYAP1 (neuronal tyrosine phosphorylated phosphoinositide-3-kinase adaptor 1)
- POLR2E (RNA polymerase II, I and III subunit E)
- ARHGAP21 (Rho GTPase activating protein 21)
- SBNO2 (strawberry notch homolog 2)
- SLC12A5 (solute carrier family 12 member 5)
- ZCWPW1 (zinc finger CW-type and PWWP domain containing 1)
- TNR (tenascin R)
- B3GLCT (beta 3-glucosyltransferase)
- TSC22D4 (TSC22 domain family member 4)

Genes annotated directly: confidence 2, TIGA (76):
- ADAMTS9 (ADAM metallopeptidase with thrombospondin type 1 motif 9)
- ALDH1A2 (aldehyde dehydrogenase 1 family member A2)
- APOC1 (apolipoprotein C1)
- APOC2 (apolipoprotein C2)
- APOC4 (apolipoprotein C4)
- APOE (apolipoprotein E)
- AQP9 (aquaporin 9)
- ARMS2 (age-related maculopathy susceptibility 2)
- BCAM (basal cell adhesion molecule (Lutheran blood group))
- C2 (complement C2)
- C3 (complement C3)
- C4A (complement C4A (Chido/Rodgers blood group))
- C4B (complement C4B (Chido/Rodgers blood group))
- C9 (complement C9)
- CAPS (calcyphosine)
- CASP6 (caspase 6)
- CATSPERD (catsper channel auxiliary subunit delta)
- CETP (cholesteryl ester transfer protein)
- CFB (complement factor B)
- CFH (complement factor H)
- CFHR1 (complement factor H related 1)
- CFHR3 (complement factor H related 3)
- CFI (complement factor I)
- CLPTM1 (CLPTM1 regulator of GABA type A receptor forward trafficking)
- CYP21A2 (cytochrome P450 family 21 subfamily A member 2)
- DAB2 (DAB adaptor protein 2)
- DMBT1 (deleted in malignant brain tumors 1)
- DUS3L (dihydrouridine synthase 3 like)
- DXO (decapping exoribonuclease)
- EHMT2 (euchromatic histone lysine methyltransferase 2)
- FUT3 (fucosyltransferase 3 (Lewis blood group))
- FUT5 (fucosyltransferase 5)
- FUT6 (fucosyltransferase 6)
- FYB1 (FYN binding protein 1)
- GAR1 (GAR1 ribonucleoprotein)
- GPR108 (G protein-coupled receptor 108)
- HERPUD1 (homocysteine inducible ER protein with ubiquitin like domain 1)
- HSPA1A (heat shock protein family A (Hsp70) member 1A)
- HSPA1B (heat shock protein family A (Hsp70) member 1B)
- HSPA1L (heat shock protein family A (Hsp70) member 1 like)
- HTRA1 (HtrA serine peptidase 1)
- KCNT2 (potassium sodium-activated channel subfamily T member 2)
- LINC03040 (long independently transcribed non-coding RNA 3040)
- LIPC (lipase C, hepatic type)
- LSM2 (LSM2 homolog, U6 small nuclear RNA and mRNA degradation associated)
- MAGI2 (membrane associated guanylate kinase, WW and PDZ domain containing 2)
- MCUB (mitochondrial calcium uniporter dominant negative subunit beta)
- NDUFA11 (NADH:ubiquinone oxidoreductase subunit A11)
- NECTIN2 (nectin cell adhesion molecule 2)
- NELFE (negative elongation factor complex member E)
- NEU1 (neuraminidase 1)
- NLRC5 (NLR family CARD domain containing 5)
- NRTN (neurturin)
- PLA2G12A (phospholipase A2 group XIIA)
- PLEKHA1 (pleckstrin homology domain containing A1)
- POLR1C (RNA polymerase I and III subunit C)
- PRR22 (proline rich 22)
- RANBP3 (RAN binding protein 3)
- RELB (RELB proto-oncogene, NF-kB subunit)
- RRH (retinal pigment epithelium-derived rhodopsin homolog)
- SH2D3A (SH2 domain containing 3A)
- SKIC2 (SKI2 subunit of superkiller complex)
- SLC12A3 (solute carrier family 12 member 3)
- SLC44A4 (solute carrier family 44 member 4)
- SYN3 (synapsin III)
- TIMP3 (TIMP metallopeptidase inhibitor 3)
- TNFSF14 (TNF superfamily member 14)
- TNXB (tenascin XB)
- TOMM40 (translocase of outer mitochondrial membrane 40)
- TRIP10 (thyroid hormone receptor interactor 10)
- VARS1 (valyl-tRNA synthetase 1)
- VAV1 (vav guanine nucleotide exchange factor 1)
- VMAC (vimentin type intermediate filament associated coiled-coil protein)
- VWA7 (von Willebrand factor A domain containing 7)
- WHR1 (winged helix repair factor 1)
- ZBTB12 (zinc finger and BTB domain containing 12)

Identifier: DOID:10873
Synonyms: exudative age-related macular degeneration; Exudative Macular Degeneration; exudative senile macular degeneration of retina; Neovascular Age-Related Macular Degeneration; Wet Macular Degeneration; Wet Macular Degenerations
Parent terms: is a degeneration of macula and posterior pole; is a macular degeneration
